Organism: Homo sapiens
Source: miEAA, NPInter precursor

microRNAs (2):
hsa-mir-107 hsa-mir-194-2

microRNA set: SNORA53
